Organism: Homo sapiens
Source: Harmonizome dataset HMDB Metabolites of Enzymes
Set type: metabolite
Association: protein-metabolite associations by manual literature curation
Measurement: association by literature curation

Genes (34):
PNPLA4 CES1 CPT1B CETP APOE PLB1 MGLL APOC3 APOA5 LIPF PNLIPRP1 CPT2 APOA4 MTTP APOA1 LIPA LIPG PNLIP P4HB PNPLA3 SLC27A1 DGAT1 CEL APOB CPT1A
LIPC LPL MOGAT3 MOGAT2 CD36 LIPE PNLIPRP2 DGAT2 MOGAT1

Gene set: TG(20:4(5Z,8Z,11Z,14Z)/22:5(7Z,10Z,13Z,16Z,19Z)/22:2(13Z,16Z))
Link: http://www.hmdb.ca/metabolites/HMDB54310
